Organism: Homo sapiens
Source: GeneSigDB
Tissue: Breast
Study organism: Human
Platform: Custom cDNA Array
Source paper: PMID 17555561, Table21

Genes (1252):
NAPA, SYT11, ARHGAP15, MOXD1, UBA3, SMYD2, RBMS1, GBP1, SLC31A2, RIPK4, SNX2, PARD6G, ULK2, VEGFC, PLEKHH2, GNPDA1, ASB3, GALNT15, RAB33A, EPS15, MATN4, GPAT4, GTF3C3, LSM14A, BLOC1S6,
DPY19L1, MBIP, ANKRA2, MTMR10, CNIH1, IKZF3, ZNF333, IQGAP1, SMCHD1, MYL4, CCAR2, DIDO1, ENC1, BTBD2, DGKZ, TMSB4X, BRWD1, BCCIP, RPAP2, COL3A1, LPIN2, EGR2, ZSCAN32, TCERG1, ATP6V1A,
PEX1, MFNG, RYBP, COL9A3, MEIS2, KLHL7, SH3BGRL, BTNL9, RORA, GPRC5B, SATB1, CD2, MYCL, TM4SF19, DOCK11, FYB1, FOS, SENP8, LINS1, MXRA5, CAV1, ATG2B, CASD1, CAPN2, CLEC2B,
PNISR, CHMP2B, TPP1, RAPGEF4, CALCRL, ABCC9, MTHFD1L, LANCL1, RIN2, PROS1, ERCC6L2, RANGAP1, AKAP12, CHRM3, PTPRJ, VCAN, AKR1B1, CDX1, TANK, UBE3A, FER, MPP1, FGL2, PTPRC, NIPAL2,
ITSN1, BNIP2, C1R, TMF1, BTG3, URI1, TUBGCP3, MLLT10, TRIM56, ZNF280D, AMPD3, GRK3, SRPRB, CUTC, EML4, TACC1, CAPRIN2, CD164, BHMT, DOCK2, ARL2BP, BEND7, HOXD8, DACT1, SMG1,
SBF2, RP11-506N2.1, TTC17, TET2, THBD, MNDA, GPIHBP1, POLR3GL, ZCCHC24, LPCAT2, FRMD6, EFR3A, ERMP1, PIK3R5, PRPF40A, MAT2B, C9orf72, NANOG, PRCP, HOOK3, COL1A2, PAG1, DAPK1, HSPBAP1, PDGFRA,
PDZRN3, CHM, NFE2L3, AC007182.1, GARRE1, ST3GAL5, GTF2H2, ERG, SLAMF8, TMEM123, CSF2RB, CEP20, DPYSL2, ACTR2, PEX2, GARS1, OSBPL8, VPS35, CXCL12, CHN2, SPOCK1, PHF3, CXCR4, SOCS2, FUCA1,
MAPK14, MAP3K7CL, RASGEF1C, ANKRD31, PDE5A, RUVBL2, GBP4, NRP2, SEPTIN7, RP11-9E13.2, BHLHE41, EPAS1, MAPK10, PRKCH, ATP6V1C1, YTHDF3, TCEA1, NR3C1, VAMP2, FHIP2A, PLCL2, SRP14, DNAH17, PCCB, CNOT8,
MCM9, STX6, TATDN2, VPS41, DGKH, VCAM1, PPP3CC, TNKS2, SLIT1, RASA1, HTRA1, DIPK2A, CSNK2A2, WDR90, C2orf68, REV1, ITM2B, ARHGEF10, RPS23, PDHB, SLC44A1, NDUFA6, NUP54, ADAMTS2, HADHB,
CFLAR, CYP2U1, SENP6, TMEM169, TOP1, MYO9A, HLA-DPA1, CASK, THRB, TTTY6, MTMR9, TNS3, ACVR2A, BLTP1, INPP4B, LAMB1, SIRPA, TBC1D23, SYNCRIP, THSD7A, AKAP5, ZNF507, CCDC7, PNLIPRP2, ATXN1,
CLEC1A, BANK1, TFEC, ATP7A, TM4SF18, RNF8, ILF3, MARF1, ZNF24, CYP8B1, HNRNPD, EML1, BTG1, ENTPD1, SGMS1, TAB2, KDELR3, CAPZA2, DUSP22, ERMARD, YBX3, MCF2L, CLK4, MAN1A2, UQCRC2,
HTR1B, GPR65, OSBPL3, RABGEF1, RNF141, ST6GAL1, PAPLN, SLC30A7, GEM, AP3S1, MYD88, GNG12, TIA1, PLEKHF2, TRNAU1AP, ZMYM4, PIM1, ZNF302, MBNL1, THSD1P1, PLCG2, TLK1, HEBP1, JAM2, USP16,
SNCAIP, BEND6, LAS1L, DHRS3, TTC28, PDK4, PTPN22, MYOF, CENPC, RP1-80B9.2, LMAN2, RIPOR3, OGA, UBXN2B, FILIP1, TBC1D9, TTTY11, OSTM1, MBOAT2, TNFRSF14, C3AR1, DOCK10, ADGRL4, SPATS2L, TRAPPC11,
GAB1, BNC2, AL161669.2, PRKCI, PRPSAP1, ZKSCAN8, NCOA4, HSPA5, NRBF2, CEND1, STAG2, PLPP3, SNED1, CSTA, FBXO8, STIM1, MARCO, COG6, GLS, ST3GAL2, SPG21, IMPA1, ACSL1, OXSR1, MYO1E,
AMY2B, ASPN, NID2, RECK, SH3GLB1, STAT1, TM9SF2, ACSL5, ELF3, SLC35A5, ARIH1, ZMYND8, SLIT3, MB21D2, CSDE1, CA4, STEAP2, ZNF423, PTPRF, KCNAB2, QKI, ACKR3, KCNK2, RCAN2, MRTFB,
VAMP3, FAR1, ITGAV, MRPL19, TCF12, AC008073.5, KLHDC8B, RCBTB2, SLC6A15, MYO5A, AKAP7, TFAP2A, PDE4DIP, FCRL2, AC006276.1, BTN3A3, FNDC3B, FRZB, EIF3M, LAPTM4A, EIF1B, COL14A1, NEK1, WLS, GYPA,
TLR2, FN1, ANXA4, CERT1, PSMA3, TICAM2, ARHGAP26, RETREG1, FEZ1, SLK, TEX10, PCID2, PRNP, STXBP3, CAPN7, TCF4, SEPTIN8, USP15, ARFIP1, PLCB1, ENOX2, SSBP2, HMBOX1, PANK4, MTO1,
FSTL1, SKIC3, CCNL1, TMEM237, ABCA5, PSEN1, CFL2, CMKLR1, PAPSS1, CHKA, CTTNBP2NL, PRELP, TRIAP1, ADNP, RINT1, SEC24D, TDO2, LRRC8B, A2M, PIK3CA, GBF1, RAPGEF6, RCOR3, ATP10D, AKR1C2,
ATP6V1B2, TTC19, SETX, SLC36A1, F2RL3, PPFIBP2, AC090651.1, RABGAP1L, PPP3CB, NRARP, FNIP2, ATF3, VGLL4, ACVR1, SLC9A9, OTUD1, RP5-1180C10.2, GCK, MINDY3, GPATCH2, MS4A6A, HSD17B1, KLF8, CD93, LRPPRC,
CEMIP2, AP4E1, ZZZ3, ARHGEF12, ENTPD7, MKLN1, RNF11, OMA1, RNASEL, ITGB2, STARD4, GOLM2, CHD2, CRTC1, AAK1, BTK, PTAFR, GOLPH3, ZNF106, NMI, PIK3R1, ITM2A, DERL2, ADAMTSL1, AC008810.1,
IFT57, EDNRA, CCNDBP1, FGD5, RLF, AGGF1, EIF2AK3, NEMF, RNF115, FOXO3, CBFB, LGMN, SMAD4, LIMA1, RASGRP3, MYCBP2, ANKMY2, KLHL11, NDRG1, RC3H1, PAN3, STK38, RASSF5, ZFYVE9, MALT1,
F2R, KDM3A, BLOC1S2, RAB20, CLTCL1, SMIM15, COL5A2, DHX29, ELN, UBE2E2, SPARC, AC009336.23, IFT122, DTWD1, OR2A20P, E2F7, PIP4K2A, AC022916.1, DCUN1D1, THBS2, CLIC5, FMO1, BDH2, MEGF6, MIER1,
PELO, SLC25A27, BCLAF1, LCP1, RBMS3, IDH1, SLC1A2, CCNC, CDC23, LGALS3, CXCL13, OGT, TSC1, PSPC1, GALC, DLX6, GALNT10, RAB28, ACVR2B, SLC41A2, KBTBD2, ADCY9, SLC8A1, ATP5F1D, RAB32,
STK38L, LTB4R2, NREP, RPL15, CSGALNACT1, LOX, FUT8, CLEC4A, MS4A6E, MEOX2, NCOA3, IRGQ, SYNPO2, DSG3, CEP112, LUM, MAN1A1, ZNF41, ATG14, ARB2A, PLEK, IRF8, TP63, ZFP91, MRFAP1L1,
SLC1A3, KRABD5, TCEAL9, MAN2A1, TARS3, EIF3C, IKZF1, AC087465.1, OGFOD3, CD83, DDX5, ELMO1, CLIC4, ABI1, FBN1, ZFX, ZEB2, AQP9, CIBAR1, GOLGA8A, ATL3, MFSD11, RAB27B, EIF2AK2, PAK4,
MMP16, TAP2, CASP5, KSR1, NT5E, SIRAL2, SPATA33, L3HYPDH, SRFBP1, CYBB, VSIG4, SIK3, CD69, MYO5B, RBPMS, GALNT1, HEG1, CTSC, CAMSAP2, HLA-DOA, ODF2L, FBXO38, UBL3, AGTPBP1, IRF2BP2,
NOTCH2, EGLN1, MBP, NEK9, ZNF436, TLR7, SFN, TCEA2, CASP3, SIRT1, PLXDC2, SHLD2, OLR1, GLIPR1, GLT8D1, FAM221A, NBEAL2, MTR, BLNK, SNAPC3, GOLT1B, TCEAL7, GNG11, YPEL5, RCN2,
TBC1D1, ARIH2, LAP3, FAM13A, ZRANB1, ARID1A, RRAGC, SGK1, SASH1, WDR11, PITPNA, CHEK2, CDYL, CTLA4, STX2, FAM171B, B2M, ACYP2, MYLIP, IL18R1, CDC42SE2, FCGR2B, TAOK1, SUPV3L1, CLIC2,
CCSER1, MAN2B2, HECA, SOAT1, FBXO21, UPRT, HEPH, HDAC7, PLSCR1, TP53BP2, ADAMTS9, Z84479.1, TRIM4, ELK3, SP100, TMCC1, CYP4Z1, PPP2CB, MID1, MMGT1, ADPGK, KRT74, RNF34, SERPINE2, SNTB2,
IL2RA, ARHGAP28, PPARA, UNC50, RNF213, CTNNAL1, SDHD, MAF, NOP53, IFRD1, ECM2, AFF1, PDHA2, TRIM2, JMJD1C, IQCF2, KHDC1, USP9X, STEAP1, SLC71A1, SERPINB3, KLF3, ZCCHC14, BPGM, NDP,
PCOLCE, FAM91A1, LNX1, TMEM41B, ARHGAP17, CILP, SOD2, CASP1, TRPC1, UBXN4, KDSR, RFTN2, PPIG, FNTA, ANKIB1, PRICKLE2, AASDH, SMARCAD1, USP25, KLF7, EMP1, PATL2, RSPO2, GNA12, TCEAL8,
TGOLN2, WDR20, ABCA2, NRP1, CD53, FMNL1, F10, NUDT4, GGTA1P, KDM4C, CHST1, MYO15B, SMIM20, MDFIC, IPO8, SGCD, SPATA7, N4BP2L2, ZNF83, GPBP1, SLC30A6, DUSP1, HSPA14, TGFBR1, ASAH1,
SOBP, PNMA2, KITLG, SIGLEC7, PSAP, IAH1, IPO9, CNST, ANKRD18A, AKAP10, PRR29, APC, KLF4, WASHC2A, ZNF451, CSTF3, QTMAN, SPON1, LRRC8C, ZEB1, AGO4, ZNF875, CALD1, ZMYM6, RARRES1,
RNF146, KLHL18, AC090937.2, VAMP4, RP4-604K5.1, CCDC93, FAT4, SLC12A3, IL15, SPIN1, SNX25, PGBD2, TNKS, CGGBP1, STAM2, RRM2B, ARL8B, EMG1, ITPR1, PHLDB2, TENT5A, IGFBP3, ECPAS, WDR26, SNX3,
P2RX1, LAMP2, CPA3, C19orf12, CCR5, RALGAPB, LAMP1, PEAR1, KATNA1, SLC8A3, RPL27A, BMAL1, UTP3, TPR, PDLIM5, ELAPOR2, ARL15, C12orf76, APBB2, WDR44, INTS6L, LAMA1, BBX, MRC1, CCN2,
AC005013.1, ZC3HAV1, AGA, COX18, IQGAP2, MFSD8, ERP27, KCNF1, GGNBP2, FAS, CLASP2, RBM18, PPP1R2, SPP2, CPVL, ABI2, C7, TDP2, CYP4A11, HERC5, STXBP5, IFNGR1, LRRC37A, RSRP1, KCNJ8,
XIST, ZC4H2, LPAR6, ANKRD10, SRPX, PRRC2C, FZD8, CRLS1, GABARAPL1, CIDEA, PTPRK, DOCK4, MATR3, CPD, STK10, ZNF135, B3GNT2, ERP44, KMT2E, CTHRC1, PIGK, SPAG4, DCP1A, RBM25, CSTF2T,
CCNE2, ARLN, MTF1, RNF114, ATP9B, ARHGAP12, SLC35B4, FUT4, PICALM, CREB1, ARID5B, PPP2R3C, GEMIN2, LYVE1, SEC24B, DNAAF4, GPC6, NLRC3, RSBN1L, SRP68, CREB3L2, DMAC1, TMEM229B, CREG1, KRT24,
MYRIP, SSH2, MPC1, RHOA, CAMSAP1, ZNF449, CLTA, UBR2, PCMTD1, MORC3, RAP1A, KIDINS220, ANAPC16, F13A1, RHOQ, CD8A, RAB23, SON, CERKL, PAM, APH1B, DNAH9, PLD1, MEF2A, COL6A3,
RAB8B, VPS8, ITGB6, CCNT2, CTNNB1, MAP3K2, NAPEPLD, CBLB, RP11-262H14.1, RGS2, CYFIP1, ATP8A1, TMED2, NFATC1, BTBD1, STX11, ACAP2, SSPN, HLA-DRA, RP11-421F16.3, LDB2, PUM2, SP140, CCL1, EIF4B,
EVI2B, SLC35B3, SLC11A2, OLFML2B, TMX4, SLC31A1, ATP9A, GPCPD1, PREX2, SPTBN1, FNDC3A, TRAK1, MUC15, SLFN11, STARD9, DDX60L, RGCC, PRKAB2, PCDH18, REV3L, SLC9A6, RNF169, RGL1, SCIN, TLR1,
SLX9, SEC31B, ZDHHC17, ATP11B, FNDC1, DDIT4L, NOL11, RNH1, BRD3, IL6ST, KCTD20, GIMAP6, DYNC1I2, ZNF704, ZNF521, TMEM37, EFCAB14, PAK2, RLIM, TOP2B, ZMYND11, SLC18B1, GUCY1A1, CYYR1, DRAXIN,
FMNL3, ANXA5, SCFD1, GZMK, GADD45A, ANGPTL2, RNF13, MZF1, COL15A1, LRRFIP1, WNT4, CYRIA, ECHDC1, MAP7D3, HDAC4, AC009236.1, WNK1, TMEM245, ROCK2, TSHZ3, PCCA, WDR7, MAPRE2, CHFR, APOOL,
ARHGEF3, JCHAIN, SOCS5, RSU1, CCDC88A, TBK1, LY86, TAC4, ABCA10, INSM2, AL603926.3, GPR34, CDH11, PDE7A, DMGDH, SFMBT2, YWHAQ, SUN1, PIGN, FCER1A, MAN1C1, ITGB1, FAIM2, SESN1, AL928580.1,
AFAP1L1, PPP1CC, BBS2, TSPAN9, SMPDL3A, CDCA3, CD47, TCL1A, FOXD3, ADAM12, ADA, XPO4, CTSO, ZFAND5, COL8A1, MUC12, KIAA1191, SEC62, SYNE1, BBS9, AC017116.11, EFEMP1, ATG5, RAB11FIP2, PARP4,
AC010859.1, DICER1, DCN, CCL18, ECT2, ZC3H8, GNAI3, ZNF75D, ELOVL2, RP11-834C11.4, VIM, EDNRB, CSRP3, NCKAP1, DLG1, OSBPL9, PRKAR1A, TXNRD1, FGF7, S1PR1, HIVEP2, BFSP2, DNAJC13, DNAJC11, CA3,
PPT1, HLA-E, ZDHHC21, CPE, DDX59, SYNGR3, CYP3A5, NFATC2, MARCKS, CDC50A, TPST1, IRAG2, JAK2, SLC30A1, SART3, DCUN1D5, CENPA, MYH10, TRAF3IP2, NECAP2, LAMTOR3, AC013461.1, ZDHHC3, BICDL1, NCOA2,
TJP1, SMPD1, MTMR6, C1QTNF3, TEC, IFNAR1, CEBPD, CHD6, CCL3L1, STK17B, THAP12, RASA2, ATP6V0E1, SYPL1, FOXP1, PAPOLA, INTS15, TRGC1, SNAI2, KDM7A, CFI, WASL, FAM171A1, POGLUT2, PITPNB,
TOX, FBLN1, SLC38A11, CACNB4, DNAJC3, ZMAT3, CAVIN1, IRF1, FGFR1OP2, FAM3C, DRAM1, DNAJC27, IDI2, PPFIA1, TTN, RCBTB1, RAB2A, XG, AC012100.1, LHFPL6, MME, RGS1, TRAF3IP2-AS1, HERC4, WDR53,
ATF1, C5orf15, ANXA7, ITGA9, ZFP36L2, CWF19L2, INPP4A, TLR4, WSCD1, STARD3NL, MRS2, PLBD1, DPP8, SAT1, FASTKD2, ARID2, SMAD2, UBQLNL, GPRASP2, APOL2, KYNU, PAFAH1B2, OMD, SPARCL1, PELI1,
ENAH, CYRIB

Signature: Breast_Mackay07_1395GenesUpRegulated
Table 2. Genes Up-regulated by AI Treatment                                                               
